ether lipid metabolism
Homo sapiens, Harmonizome dataset KEGG Pathways

The chemical reactions and pathways involving ether lipids, lipids that contain (normally) one lipid alcohol in ether linkage to one of the carbon atoms (normally C-1) of glycerol. (Gene Ontology, GO_0046485)

Link: http://www.genome.jp/kegg/pathway/hsa/hsa00565.html
Set type: pathway
Association: protein-pathway associations from curated pathways
Measurement: association by literature curation

Genes (30):
PLA2G1B, PLPP3, AGPAT1, ENPP6, PLA2G5, AGPS, PLA2G2A, PLA2G6, PLA2G4A, AGPAT2, GPAT4, PLA2G2F, PLA2G3, PLA2G12A, PAFAH2, PLA2G10, CHPT1, PLA2G2D, PLPP2, PLA2G12B, ENPP2, PAFAH1B2, AGPAT3, PAFAH1B1, PLD2,
PLPP1, AGPAT4, PLD1, PAFAH1B3, PLA2G2E
